microRNA set: vitamin transport (GO:0051180)
Species: Mus musculus
Database: miEAA, GO Annotations indirect mature

microRNAs (1):
mmu-miR-875-3p
